# Embryonic Stem Cell Embryo Mouse

Organism: Mus musculus
Source: Enrichr library CellMarker 2024
Set type: marker genes of a cell type
Resource: http://bio-bigdata.hrbmu.edu.cn/CellMarker/

Genes (9):
- Esrrb (estrogen related receptor, beta)
- Fut4 (fucosyltransferase 4)
- Gbx2 (gastrulation brain homeobox 2)
- Klf4 (Kruppel-like transcription factor 4 (gut))
- Nanog (Nanog homeobox)
- Pou5f1 (POU domain, class 5, transcription factor 1)
- Sdsl (serine dehydratase-like)
- Sox2 (SRY (sex determining region Y)-box 2)
- Tfpi (tissue factor pathway inhibitor)
